pumilio-response element binding (GO:0062104)
Rattus norvegicus, miEAA, GO Annotations indirect mature

microRNAs (1):
rno-miR-134-5p
